Organism: Homo sapiens
Source: Harmonizome dataset DISEASES Text-mining Gene-Disease Association Evidence Scores
Set type: disease
Association: gene-disease associations from automated text-mining of biomedical literature
Measurement: association by text-mining

Genes (223):
PDZD11 FLNC OAF PRTN3 HTRA3 CD79A MUC5B CD4 BPIFA1 CFTR DCXR IL5 SPEF2 KRTAP1-3 KRTAP1-1 BTK IL1B MS4A2 CXCL8 HSF4 RNASE3 CRP PRAMEF10 MUC2 TNF
DPCD LYZ DNAH11 DEFB4A MPO CXCL6 SERPINE2 PTGS1 PKD1L1 ZRANB2 BRI3 CPLX4 TRIM39 CYSLTR2 CCL17 LTC4S DNAI1 DEFB1 NME7 SCYL1 ELANE P4HTM FLNA LTF CXCL5
TERF2 CD209 CSF2 MUC7 ICAM1 IL4 SPAG16 SLC75A1 DNAH5 PGBD1 AK7 CAMP METAP2 CTC1 ALB CCL13 AOAH SEPTIN2 MED28 DNAI2 CCL11 DYNC2H1 PDLIM2 DNASE1 PRRC2A
ASNS C1orf167 VCAM1 CD19 EMC3 TUBE1 TLR2 SEPTIN11 RARS1 LAMB1 ATP12A ATP4A ZCCHC7 NPS PPP1R9B SERPINB4 PLG RNASE2 CLPB DYNLT1 UNC119 SIGLEC8 CR1 CLPP MRO
SOD2 WDFY2 CD68 DNAJC16 NCAM1 NFKBIA TLR4 CAT MGP IGLV9-49 IL1A JUN SELE NCOA1 IL3 CSF3 DEFA5 POMC FOXJ1 IL13RA1 CDON NR3C1 CCR3 ARHGEF7 POSTN
PTGS2 OCM2 IL6 PPIG NT5C2 DNAH9 OCM FAP DPEP1 SMC1A IFNG PDE5A POLB CYP3A4 GPX5 AADACL3 SUMF2 GPX4 HES4 RENBP ALOX5 MUC4 ITGAM GPX1 CD80
HLA-C POLL SLC5A8 TGFB1 NCF1C NPTN EPX CD248 GJB6 GM2A MAPK14 NDUFS4 RD3 KIF21A MTSS1 PGRMC1 IGLV3-10 CD99 MMP9 DOCK8 RING1 CARD9 OR2AG1 HRH1 ACE
LAMP3 NCF1 ATP6V0A2 TUB KRT13 GCLM CYS1 SLC5A5 IL1R2 ACOT13 ALOX15 NKX6-2 RPS6KA1 CD86 IL2RA CLCN3 TNKS GNS CLNK TBXA2R LY75 CDK11A GOLPH3 CYP2B6 MAEA
MUC6 GYPA GAS6 LYVE1 MUC1 LDHA IRF6 SLC25A16 PDPN F9 KMT2A AVP CTRL C4A FTL FTH1 TAC1 SYP UPK2 C5AR1 F8 ASRGL1 KCNA4

Set: paranasal sinus disease
